Organism: Danio rerio
Source: Alliance of Genome Resources disease annotations
Evidence codes: IEA electronic annotation

Associated genes (1):
- rab5if (RAB5 interacting factor): implicated via orthology, IEA based on RAB5IF (Hsa)

Disease: craniofacial dysmorphism, skeletal anomalies, and impaired intellectual development syndrome 2
A craniofacial dysmorphism, skeletal anomalies, and mental retardation syndrome that is characterized by flat face, low-set ears, and cleft lip and palate, as well as costovertebral anomalies including bifid and fused ribs, vertebral segmentation defects, and scoliosis. Intellectual delay can be severe, with absent speech and that has material basis in homozygous mutation in the RAB5IF gene on chromosome 20q11.
Identifier: DOID:0081125
Synonyms: CFSMR2
Parent terms: is a craniofacial dysmorphism, skeletal anomalies, and mental retardation syndrome
